GO term: regulation of nerve growth factor receptor activity
Species: Mus musculus
Database: Gene Ontology annotations
Description: Any process that modulates the frequency, rate or extent of the activity of the nerve growth factor (NGF) receptor.
Identifier: GO:0051394
Synonyms: regulation of NGF receptor activity
Parent terms: is a regulation of signaling receptor activity
Aspect: biological process
Evidence codes: ISO sequence orthology

Genes annotated directly (1):
- Cav3 (caveolin 3): acts upstream of or within, ISO
